# Impad1

Organism: Mus musculus
Source: miEAA, miRTarBase mature

microRNAs (4):
- mmu-miR-26a-5p
- mmu-miR-324-3p
- mmu-miR-500-3p
- mmu-miR-501-3p
